Organism: Candida tropicalis MYA-3404
Source: Gene Ontology annotations
Aspect: biological process
Evidence codes: IEA electronic annotation

Genes annotated directly: acts upstream of or within, IEA (19):
CTRG_02518 ABG1 ENG1 CRL1 BNI1 SUN41 BNR1 SOH1 CDC14 MOB2 KRE6 HYM1 CDC12 CDC42 CAS4 CBK1 SOG2 BEM1 KIC1

GO term: septum digestion after cytokinesis
The process of physically separating the septal cell wall material by enzymatic digestion, that occurs after daughter cells are separated by cytokinesis.
Identifier: GO:0000920
Synonyms: cell separation following cytokinesis
Parent terms: is a cellular process; part of cell division
